Organism: Caenorhabditis elegans
Source: WormEnrichr library GO Biological Process AutoRIF Predicted zscore
Set type: genes predicted for the term from their co-expression with genes already linked to it

Genes (200):
pry-1, ncr-1, dyn-1, soc-2, C34F6.10, dgk-5, nssp-70, pes-4, pde-3, F32B5.7, frm-7, egl-10, npr-28, ppm-2, fbxa-24, tmc-1, igeg-1, K03A11.5, unc-13, ncs-2, rpy-1, egl-44, mrp-2, unc-53, unc-14,
syx-2, deb-1, unc-43, bug-1, jph-1, unc-7, nlp-8, pef-1, unc-79, ist-1, mef-2, sbt-1, mgl-2, unc-49, shn-1, unc-51, nhr-88, hif-1, F32B5.6, nlg-1, ckr-2, kcnl-1, F28C1.3, inx-1, F07H5.5,
scd-1, lim-9, T01E8.1, C14A4.12, camt-1, ceh-18, qui-1, lite-1, crim-1, hlh-11, ifbp-1, nep-26, zfh-2, nlp-14, ccch-1, tpa-1, klp-4, kin-1, rig-3, azin-1, tax-6, ZC581.9, nhr-3, lin-2, akap-1,
pde-4, dlk-1, exc-7, hir-1, mfsc-1, jun-1, fbxl-1, unc-73, nfki-1, lev-10, dmsr-1, kcc-2, dop-5, cpna-5, nhr-14, ifo-1, zfp-1, gap-1, toe-4, nhx-4, ptp-1, K05F1.6, egl-8, ilcr-1, wdr-62,
Y15E3A.4, lin-14, hda-4, pqn-62, cest-26, daf-5, F21D12.3, nep-11, T21B6.3, T12A7.2, nhr-1, xbx-5, T23F2.2, C44H9.5, sma-9, srr-4, saeg-1, pitp-1, arcp-1, acy-3, nep-21, tub-2, lpr-2, gbb-1, tat-2,
C26D10.6, aex-3, nhr-5, H10E21.5, nkb-1, tom-1, atgp-1, lin-59, exp-2, DH11.5, frm-3, ptl-1, R05G6.10, mrp-1, bam-2, vhp-1, lec-3, ncx-2, ZK470.2, K02A6.3, kin-36, gpa-7, unc-103, bar-1, T13H5.1,
egl-15, dyc-1, sem-4, kin-29, unc-18, tmem-184, gpcp-1, hlh-30, dnbp-1, nrx-1, kin-2, slo-2, abts-3, mdt-15, scd-2, exc-5, tps-1, atln-2, sipa-1, R02F11.2, unk-1, olrn-1, nhr-120, lgc-39, unc-2,
seb-3, trk-1, unc-9, unc-36, rskn-2, acs-17, gfrl-1, F46G10.2, C24A8.6, unc-10, ifb-2, let-756, aat-5, spv-1, rgs-6, F37A8.5, Y43E12A.2, rbf-1, ZC190.4, plc-1, egl-19, pde-1, clp-4, nhr-45, ace-2

Set: digestive system development (GO:0055123)
